# glucuronosyltransferase activity

Organism: Xenopus laevis
Source: Gene Ontology annotations
Aspect: molecular function
Evidence codes: IEA electronic annotation; ISS sequence or structural similarity

Catalysis of the reaction: glucuronate acceptor + UDP-alpha-D-glucuronate = acceptor beta-D-glucuronoside + H+ + UDP.

Genes annotated directly (2):
- large2.L (LARGE xylosyl- and glucuronyltransferase 2 L homeolog): enables, ISS
- large2.S (LARGE xylosyl- and glucuronyltransferase 2 S homeolog): enables, ISS

Genes annotated directly: enables, IEA (6):
- ugt3a2.L (UDP glycosyltransferase 3 family, polypeptide A2 L homeolog)
- ugt1a6.S (UDP glucuronosyltransferase 1 family, polypeptide A6 S homeolog)
- b4gat1.L (beta-1,4-glucuronyltransferase 1 L homeolog)
- ext2.S (exostosin glycosyltransferase 2 S homeolog)
- ugt1a1.L (UDP glucuronosyltransferase 1 family, polypeptide A1 L homeolog)
- ext2.L (exostosin glycosyltransferase 2 L homeolog)

Further genes annotated to more specific terms (8):
- ext1.S (exostosin glycosyltransferase 1 S homeolog)
- ext1.L (exostosin glycosyltransferase 1 L homeolog)
- b3gat2.S (beta-1,3-glucuronyltransferase 2 S homeolog)
- b3gat1l.L (beta-1,3-glucuronyltransferase 1 like L homeolog)
- b3gat2.L (beta-1,3-glucuronyltransferase 2 L homeolog)
- b3gat1.S (beta-1,3-glucuronyltransferase 1 S homeolog)
- b3gat1l.S (beta-1,3-glucuronyltransferase 1 like S homeolog)
- b3gat3.L (beta-1,3-glucuronyltransferase 3 L homeolog)

Identifier: GO:0015020
Parent terms: is a UDP-glycosyltransferase activity; is a hexosyltransferase activity
Child terms with annotated genes: galactosylgalactosylxylosylprotein 3-beta-glucuronosyltransferase activity (6); N-acetylglucosaminyl-proteoglycan 4-beta-glucuronosyltransferase activity (2)
